Growth failure
Homo sapiens, DisGeNET, all sources

UMLS: C0878787
Class: Disease or Syndrome

Score 0.1 to 0.3 (5):
- GH1 (growth hormone 1)
- GHR (growth hormone receptor)
- IGF1 (insulin like growth factor 1)
- IGF1R (insulin like growth factor 1 receptor)
- PHKG2 (phosphorylase kinase catalytic subunit gamma 2)

Score below 0.1, mostly text-mined (79):
- PAPPA2 (pappalysin 2)
- SHOX (SHOX homeobox)
- STAT5B (signal transducer and activator of transcription 5B)
- IGFALS (insulin like growth factor binding protein acid labile subunit)
- ERCC6 (ERCC excision repair 6, chromatin remodeling factor)
- RMRP (RNA component of mitochondrial RNA processing endoribonuclease)
- GHRHR (growth hormone releasing hormone receptor)
- IGFBP3 (insulin like growth factor binding protein 3)
- IL6 (interleukin 6)
- LIG4 (DNA ligase 4)
- NPPC (natriuretic peptide C)
- POU1F1 (POU class 1 homeobox 1)
- HMGA2 (high mobility group AT-hook 2)
- CHD7 (chromodomain helicase DNA binding protein 7)
- NOD2 (nucleotide binding oligomerization domain containing 2)
- ACP5 (acid phosphatase 5, tartrate resistant)
- ALB (albumin)
- ABCD1 (ATP binding cassette subfamily D member 1)
- AVPR2 (arginine vasopressin receptor 2)
- CFTR (CF transmembrane conductance regulator)
- CSF2 (colony stimulating factor 2)
- CSH1 (chorionic somatomammotropin hormone 1)
- CSH2 (chorionic somatomammotropin hormone 2)
- CTNNB1 (catenin beta 1)
- DHCR7 (7-dehydrocholesterol reductase)
- EPRS1 (glutamyl-prolyl-tRNA synthetase 1)
- ERCC1 (ERCC excision repair 1, endonuclease non-catalytic subunit)
- ERCC2 (ERCC excision repair 2, TFIIH core complex helicase subunit)
- ERCC3 (ERCC excision repair 3, TFIIH core complex helicase subunit)
- FGFR3 (fibroblast growth factor receptor 3)
- GPR17 (G protein-coupled receptor 17)
- NR3C1 (nuclear receptor subfamily 3 group C member 1)
- GTF2H1 (general transcription factor IIH subunit 1)
- GTF2H2 (general transcription factor IIH subunit 2)
- GTF2H3 (general transcription factor IIH subunit 3)
- GTF2H4 (general transcription factor IIH subunit 4)
- BRF1 (BRF1 general transcription factor IIIB subunit)
- HLCS (holocarboxylase synthetase)
- IGF2 (insulin like growth factor 2)
- IGHD (immunoglobulin heavy constant delta)
- IL2RG (interleukin 2 receptor subunit gamma)
- MVK (mevalonate kinase)
- MYC (MYC proto-oncogene, bHLH transcription factor)
- PAFAH1B1 (platelet activating factor acetylhydrolase 1b regulatory subunit 1)
- PGF (placental growth factor)
- POMC (proopiomelanocortin)
- PRL (prolactin)
- PROP1 (PROP paired-like homeobox 1)
- QARS1 (glutaminyl-tRNA synthetase 1)
- REN (renin)
- RING1 (ring finger protein 1)
- SLC20A1 (solute carrier family 20 member 1)
- SOD1 (superoxide dismutase 1)
- SOX3 (SRY-box transcription factor 3)
- STAT3 (signal transducer and activator of transcription 3)
- TBCE (tubulin folding cofactor E)
- UROD (uroporphyrinogen decarboxylase)
- XRCC4 (X-ray repair cross complementing 4)
- MSC (musculin)
- NTN1 (netrin 1)
- ABCG2 (ATP binding cassette subfamily G member 2 (JR blood group))
- CUL7 (cullin 7)
- HDAC6 (histone deacetylase 6)
- BCAP31 (B cell receptor associated protein 31)
- VPS26C (VPS26 endosomal protein sorting factor C)
- EMG1 (EMG1 N1-specific pseudouridine methyltransferase)
- PLK4 (polo like kinase 4)
- LEMD3 (LEM domain containing 3)
- DESI1 (desumoylating isopeptidase 1)
- CYCS (cytochrome c, somatic)
- MED18 (mediator complex subunit 18)
- TASP1 (taspase 1)
- CENPT (centromere protein T)
- CCDC8 (coiled-coil domain containing 8 subunit of 3M complex)
- WDR20 (WD repeat domain 20)
- HT (Hashimoto thyroiditis)
- SLC35G1 (solute carrier family 35 member G1)
- GTF2H5 (general transcription factor IIH subunit 5)
- PLF (Pulmonary function)
